Organism: Drosophila melanogaster
Source: Gene Ontology annotations
Aspect: molecular function
Evidence codes: IBA biological aspect of ancestor; IEA electronic annotation; IMP mutant phenotype

Genes annotated directly (2):
- Atat (alpha-tubulin acetylase): enables, IMP PMID:30355484; IMP PMID:36302967; IEA; IBA
- lky (leaky): enables, IMP PMID:36342916; IEA; IBA

GO term: tubulin N-acetyltransferase activity
Catalysis of the reaction: acetyl-CoA + (alpha-tubulin) L-lysine = CoA + (alpha-tubulin) N6-acetyl-L-lysine. In most organisms it acetylates L-lysine at position 40 of alpha- tubulin.
Identifier: GO:0019799
Parent terms: is a protein-lysine-acetyltransferase activity
